ADH3 (Saccharomyces cerevisiae): relations recorded in curated interaction databases

ADH3 interacts with ACO1 (IntAct) [PMID 16429126, 22034500]; ADH1 (IntAct/BioGRID) [PMID 16429126, 21036361]; ADH2 (IntAct) [PMID 22034500]; BAT1 (IntAct) [PMID 22034500]; BAT2 (IntAct) [PMID 22034500]; COX20 (BioGRID) [PMID 27550809]; COX8 (BioGRID) [PMID 22940862]; DCP1 (IntAct) [PMID 16429126]; DCP2 (IntAct) [PMID 16429126]; DPH1 (IntAct/BioGRID) [PMID 16554755]; EDC3 (IntAct) [PMID 16429126]; ENO1 (IntAct) [PMID 22034500]; HEM1 (IntAct) [PMID 22034500]; IDH1 (IntAct) [PMID 22034500]; IDH2 (IntAct) [PMID 22034500]; IMD4 (IntAct) [PMID 16429126]; LEU1 (IntAct) [PMID 22034500]; LSM1 (IntAct) [PMID 16429126]; LSM2 (IntAct) [PMID 16429126]; LSM4 (IntAct) [PMID 16429126]; LSM5 (IntAct) [PMID 16429126]; MDH1 (IntAct) [PMID 22034500]; MRM1 (IntAct) [PMID 22034500]; MRP1 (IntAct) [PMID 22034500]; MRPL15 (IntAct) [PMID 22034500].
ADH3 interacts with MRPL17 (IntAct) [PMID 22034500]; MRPL23 (IntAct) [PMID 22034500]; MRPL28 (IntAct) [PMID 22034500]; MRPL3 (IntAct) [PMID 22034500]; MRPL35 (IntAct) [PMID 22034500]; MRPL49 (IntAct) [PMID 22034500]; MRPL51 (IntAct) [PMID 22034500]; MRPS35 (IntAct) [PMID 22034500]; MRPS9 (IntAct) [PMID 22034500]; MTF2 (IntAct/BioGRID) [PMID 16429126]; NAB2 (BioGRID) [PMID 19840948]; NAF1 (IntAct) [PMID 14690591]; PGK1 (IntAct) [PMID 22034500]; RPL13A (IntAct) [PMID 22034500]; RPL27A (IntAct) [PMID 16429126]; RPL32 (IntAct) [PMID 22034500]; RPS5 (IntAct) [PMID 22034500]; SDH1 (IntAct) [PMID 22034500]; SML1 (IntAct/BioGRID) [PMID 11805837]; SSA1 (IntAct/BioGRID) [PMID 19536198, 23217712, 26217697]; SSA2 (IntAct) [PMID 16429126, 19536198, 22034500]; TIF1 (IntAct/BioGRID) [PMID 16554755, 22034500]; TPI1 (IntAct) [PMID 22034500]; TPS2 (IntAct) [PMID 16429126]; XRN1 (IntAct) [PMID 16429126].